Abnormal Locomotor Behavior (MP:0001392)
Mus musculus, Enrichr library KOMP2 Mouse Phenotypes 2022

Set type: genes associated with a phenotype
Resource: https://www.mousephenotype.org/

Genes (89):
- Atp1a3 (ATPase, Na+/K+ transporting, alpha 3 polypeptide)
- Adam11 (a disintegrin and metallopeptidase domain 11)
- Kcnma1 (potassium large conductance calcium-activated channel, subfamily M, alpha member 1)
- Ehmt2 (euchromatic histone lysine N-methyltransferase 2)
- Dguok (deoxyguanosine kinase)
- Nfatc2ip (nuclear factor of activated T cells, cytoplasmic, calcineurin dependent 2 interacting protein)
- Gfod1 (glucose-fructose oxidoreductase domain containing 1)
- Calcoco1 (calcium binding and coiled coil domain 1)
- Il2ra (interleukin 2 receptor, alpha chain)
- Kcne1 (potassium voltage-gated channel, Isk-related subfamily, member 1)
- Snca (synuclein, alpha)
- Samd7 (sterile alpha motif domain containing 7)
- Pcsk2 (proprotein convertase subtilisin/kexin type 2)
- Magel2 (MAGE family member L2)
- Abca1 (ATP-binding cassette, sub-family A member 1)
- Neurod2 (neurogenic differentiation 2)
- Ppp2r5e (protein phosphatase 2, regulatory subunit B', epsilon)
- Nxn (nucleoredoxin)
- Nkpd1 (NTPase, KAP family P-loop domain containing 1)
- Hpca (hippocalcin)
- Spn (sialophorin)
- Sec31a (SEC31 homolog A, COPII coat complex component)
- Plcb4 (phospholipase C, beta 4)
- Elmod1 (ELMO/CED-12 domain containing 1)
- Ints3 (integrator complex subunit 3)
- Comt (catechol-O-methyltransferase)
- Hcn1 (hyperpolarization activated cyclic nucleotide gated potassium channel 1)
- Rab26 (RAB26, member RAS oncogene family)
- Vgf (VGF nerve growth factor inducible)
- Cib1 (calcium and integrin binding 1)
- Chodl (chondrolectin)
- Kcnb1 (potassium voltage gated channel, Shab-related subfamily, member 1)
- Runx3 (runt related transcription factor 3)
- Retreg1 (reticulophagy regulator 1)
- Ptchd1 (patched domain containing 1)
- Nek2 (NIMA (never in mitosis gene a)-related expressed kinase 2)
- Mprip (myosin phosphatase Rho interacting protein)
- Kcnk2 (potassium channel, subfamily K, member 2)
- Sgce (sarcoglycan, epsilon)
- Ube2i (ubiquitin-conjugating enzyme E2I)
- Vps37b (vacuolar protein sorting 37B)
- Rsbn1 (rosbin, round spermatid basic protein 1)
- Iqce (IQ motif containing E)
- Tmem240 (transmembrane protein 240)
- Hexb (hexosaminidase B)
- Septin3 (septin 3)
- Frrs1l (ferric-chelate reductase 1 like)
- Crtac1 (cartilage acidic protein 1)
- B3galt1 (UDP-Gal:betaGlcNAc beta 1,3-galactosyltransferase, polypeptide 1)
- Epb41l1 (erythrocyte membrane protein band 4.1 like 1)
- Dcun1d5 (defective in cullin neddylation 1 domain containing 5)
- Ap3b2 (adaptor-related protein complex 3, beta 2 subunit)
- Inhbb (inhibin beta-B)
- Tspyl4 (TSPY-like 4)
- Mtpap (mitochondrial poly(A) polymerase)
- Ercc8 (excision repaiross-complementing rodent repair deficiency, complementation group 8)
- Pcdhgb1 (protocadherin gamma subfamily B, 1)
- Cpe (carboxypeptidase E)
- Npy2r (neuropeptide Y receptor Y2)
- Dusp11 (dual specificity phosphatase 11 (RNA/RNP complex 1-interacting))
- Tanc2 (tetratricopeptide repeat, ankyrin repeat and coiled-coil containing 2)
- Mindy4 (MINDY lysine 48 deubiquitinase 4)
- Strbp (spermatid perinuclear RNA binding protein)
- Vps26c (VPS26 endosomal protein sorting factor C)
- Micu1 (mitochondrial calcium uptake 1)
- Klhdc7b (kelch domain containing 7B)
- Ppp6c (protein phosphatase 6, catalytic subunit)
- Dgkk (diacylglycerol kinase kappa)
- Lrrk1 (leucine-rich repeat kinase 1)
- Cacna1b (calcium channel, voltage-dependent, N type, alpha 1B subunit)
- Bpifc (BPI fold containing family C)
- Adcy1 (adenylate cyclase 1)
- Pfdn1 (prefoldin 1)
- Npr2 (natriuretic peptide receptor 2)
- Gigyf2 (GRB10 interacting GYF protein 2)
- Lepr (leptin receptor)
- Shank2 (SH3 and multiple ankyrin repeat domains 2)
- Arglu1 (arginine and glutamate rich 1)
- Ctsa (cathepsin A)
- Gria1 (glutamate receptor, ionotropic, AMPA1 (alpha 1))
- Stac (src homology three (SH3) and cysteine rich domain)
- Plb1 (phospholipase B1)
- Adam20 (a disintegrin and metallopeptidase domain 20)
- Alms1 (ALMS1, centrosome and basal body associated)
- Coq3 (coenzyme Q3 methyltransferase)
- Emc10 (ER membrane protein complex subunit 10)
- Cacng5 (calcium channel, voltage-dependent, gamma subunit 5)
- Nrgn (neurogranin)
- Sema3e (sema domain, immunoglobulin domain (Ig), short basic domain, secreted, (semaphorin) 3E)
